WAY-303993
Homo sapiens, Probes & Drugs

Targets (4):
- ALDH1A1 (aldehyde dehydrogenase 1 family member A1): biochemical pActivity 4.85
- AMPC: biochemical pActivity 5.35
- KMT2A (lysine methyltransferase 2A): biochemical pActivity 5.7
- MEN1 (menin 1): biochemical pActivity 5.7
